Organism: Mus musculus
Source: Alliance of Genome Resources disease annotations
Evidence codes: IEA electronic annotation

Associated genes (1):
- Lhx2 (LIM homeobox protein 2): implicated via orthology, IEA based on lhx2b (Dre)

Further genes annotated to more specific terms (9):
- Ahr (aryl-hydrocarbon receptor)
- Cacna1a (calcium channel, voltage-dependent, P/Q type, alpha 1A subunit)
- Fgf14 (fibroblast growth factor 14)
- Frmd7 (FERM domain containing 7)
- Gpr143 (G protein-coupled receptor 143)
- Myo7a (myosin VIIA)
- Pax6 (paired box 6)
- Robo1 (roundabout guidance receptor 1)
- Slc38a8 (solute carrier family 38, member 8)

Disease: pathologic nystagmus
Involuntary movements of the eye that are divided into two types, jerk and pendular. Jerk nystagmus has a slow phase in one direction followed by a corrective fast phase in the opposite direction, and is usually caused by central or peripheral vestibular dysfunction. Pendular nystagmus features oscillations that are of equal velocity in both directions and this condition is often associated with visual loss early in life. (Adams et al., Principles of Neurology, 6th ed, p272)
Identifier: DOID:9650
Synonyms: conjugate nystagmus; convergence nystagmus; Fatigable Positional Nystagmus; Horizontal Nystagmus; Jerk Nystagmus; Multidirectional Nystagmus
Parent terms: is a ocular motility disease
Child terms with annotated genes: episodic ataxia type 2 (1); congenital nystagmus (9)
